Gene set: RKN
Species: Homo sapiens
Database: Enrichr library DepMap CRISPR GeneDependency CellLines 2023
Set type: genes whose CRISPR knockout reduces the fitness of a cancer cell line
Resource: https://depmap.org/

Genes (299):
OR7G2, LCE1F, LCE2C, BRI3, ARPP19, BMPR1A, ITGAV, PPP6R3, RRAGC, CARM1, CEP85, RNF123, UBE4B, GOLGA6B, WAC, BHLHE41, OR4N2, EFNA3, MALL, RPS10, BAP1, CCDC6, THAP5, BRAT1, POLR2M,
CD2BP2, RPL7L1, ARHGEF5, NDE1, SEPSECS, ASCC3, RPL36A, NUP58, EIF3L, LSM14A, LENG8, KMT2D, YPEL1, TRIM9, FERMT2, WDR48, WDR26, SMARCA4, NFATC2IP, HNRNPA1L2, BRD2, KRT8, ASPM, PRRC2A, ACTR5,
RBM12, BIRC6, CCDC51, TRAF6, TBC1D10C, SNRNP48, VEZF1, SPRR1B, BMAL2, NFRKB, EEF1A1, ANKRD39, PDPR, CMIP, INTS14, CPAMD8, FLCN, PIAS1, RHOA, CTRB2, NAA38, H2BC18, RPL21, VCL, SMARCC1,
PSENEN, LSM12, SCG5, H3-3B, RPL6, SSBP3, YEATS2, YTHDF2, UTP14A, C3orf38, LENG1, CEP131, VTI1B, DEFB129, CBFB, OR6C6, WWTR1, SLC3A2, VPS26A, UBE3D, UBIAD1, SLC39A10, HAPLN2, POLQ, ACVR1B,
ZNF236, TADA2A, CIRSR, RNF40, RAF1, PXN, AKIRIN1, LYRM2, SRSF9, BNIP2, SPAG9, TRIM43, BIRC2, RMND5A, SUCLA2, RUNX2, EEFSEC, SNRPD3, INTS4, NFKBIE, ICE2, IDH3A, PTK2, KRAS, RICTOR,
CLK2, SINHCAF, ZNF91, MIOS, APC, EGLN1, TUBB4B, ARID2, PCNX3, MAPKAP1, TSPYL5, NSMCE2, CRK, APH1A, LCE3A, THAP12, HMGN1, SEPHS2, COXFA4, SFTA2, UBA5, CD44, MAP3K7, ELAVL1, CXADR,
TLN1, TXNRD1, TMEM127, PSTK, GON4L, DPY30, LLGL1, ZNF730, MYD88, TRAF2, PABIR1, NDUFB1, GOLGA8N, WDR36, CITED4, OST4, LRRC37A2, MZT2A, DPH1, UFM1, UBA6, UBC, SUMO2, FLII, NFYA,
PC, KRTAP9-6, TSC22D2, CRYGD, RRN3, RBM33, BCAR3, DICER1, GPI, GPAT2, RPL15, TSGA10IP, KRTAP21-1, LAMTOR4, RABL2A, STK11, AGAP9, ETV6, WDR73, COP1, AP3B1, DLG5, RPSA, TENT4B, BCAR1,
ZNF587, UBE2V1, LAMTOR1, ILK, ISYNA1, LRRC37A3, ZNF143, MAEA, RNF31, FCGR1A, CDK6, TBL1XR1, ZNF593, DNAJB6, TDG, BARD1, PTPN1, GRAP, LEO1, RPL35A, ELMO2, PKN2, PSMG1, EPCAM, AMY2A,
CERS2, C9orf78, IL1R1, SETD5, VPS29, YWHAZ, RPRD1B, ZFP36L1, UBE2H, MEIOC, HJV, RPL13A, KRABD5, ITGB3, CAND1, EXOC8, PIK3CD, PNKP, RPL23A, RPP25L, PAQR6, KCTD10, RCOR1, EIF1AY, EPOP,
AHCYL1, GOLGA8R, MARK2, NACA2, YAP1, KMT2B, ZNF468, PRDX1, SMS, TIPARP, WHAMM, ARHGAP11A, RELA, SOWAHC, SRC, STK40, GOLGA6L6, ARID1A, FAM50A, C18ORF21, DNAI7, NPM1, CSH2, UQCC3, RPS2,
PDCL3, PDS5A, GJA3, MEX3A, UBR5, DDN, WDR70, FIS1, BRCA1, ZFX, PRDM10, RRAGA, MSL1, UCHL5, VPS4A, FAR2, EHMT2, IKBKG, EAF1, SMG1, LST1, H3C11, CCND3, PLEKHM1
